# ARHGAP29

Organism: Homo sapiens
Source: miEAA, NPInter mature

microRNAs (6):
hsa-miR-145-3p hsa-miR-30a-3p hsa-miR-30d-3p hsa-miR-30e-3p hsa-miR-590-3p hsa-miR-641
